Organism: Homo sapiens
Source: miEAA, TransmiR Transcription factors precursor

microRNAs (8):
hsa-mir-10396a hsa-mir-1914 hsa-mir-3175 hsa-mir-3648-2 hsa-mir-632 hsa-mir-636 hsa-mir-647 hsa-mir-6501

microRNA set: KAT8
